# nonfamilial

Organism: Homo sapiens
Source: Harmonizome dataset GeneRIF Biological Term Annotations
Set type: biological term
Association: gene-biological term associations from literature-supported statements describing functions of genes
Measurement: association by literature curation

Genes (31):
GH1, CASR, COL4A1, PALB2, CDC73, PROP1, NPHS2, APOE, ATP13A2, BRCA1, PCSK9, TFAP2B, AIP, GJA1, CCL2, FAS, MSH6, KCNE5, BRCA2, AKAP9, CDKN2A, TNFRSF1A, BABAM1, MEN1, EIF2AK4,
GATA4, BAG3, EPAS1, AGT, MYH9, PTCH1
